GO term: foregut morphogenesis
Species: Rattus norvegicus
Database: Gene Ontology annotations
Description: The process in which the anatomical structures of the foregut are generated and organized.
Identifier: GO:0007440
Parent terms: is a anatomical structure morphogenesis; part of digestive tract morphogenesis
Child terms with annotated genes: embryonic foregut morphogenesis (11)
Aspect: biological process
Evidence codes: ISO sequence orthology

Genes annotated directly (1):
- Notch1 (notch receptor 1): acts upstream of or within, ISO

Further genes annotated to more specific terms (11):
Acvr2b, Ctnnb1, Epb41l5, Foxf1, Foxp4, Gata4, Nckap1, Shh, Smad2, Smad3, Sox17
